GO term: maintenance of protein location in plasma membrane
Species: Macaca mulatta
Database: Gene Ontology annotations
Description: Any process in which a protein is maintained in a specific location in the plasma membrane, and is prevented from moving elsewhere.
Identifier: GO:0072660
Parent terms: is a maintenance of protein location in membrane; part of protein localization to plasma membrane
Aspect: biological process
Evidence codes: IEA electronic annotation

Genes annotated directly (2):
- ANK3 (ankyrin 3): involved in, IEA
- CCDC88A (coiled-coil domain containing 88A): involved in, IEA
